DNA-binding transcription factor activity, RNA polymerase II-specific
Nakaseomyces glabratus CBS 138, Gene Ontology annotations

A DNA-binding transcription factor activity that modulates the transcription of specific gene sets transcribed by RNA polymerase II.

Identifier: GO:0000981
Synonyms: RNA polymerase II transcription factor activity, sequence-specific DNA binding; RNA polymerase II transcription factor activity, sequence-specific transcription regulatory region DNA binding; sequence-specific DNA binding RNA polymerase II transcription factor activity
Parent terms: is a DNA-binding transcription factor activity
Child terms with annotated genes: DNA-binding transcription repressor activity, RNA polymerase II-specific (1); DNA-binding transcription activator activity, RNA polymerase II-specific (5)
Aspect: molecular function
Evidence codes: IEA electronic annotation; IMP mutant phenotype

Genes annotated directly (1):
- SKN7 (kinase-regulated stress-responsive transcription factor SKN7): enables, IMP PMID:19693686

Genes annotated directly: enables, IEA (45):
SUT2 SEF1 PHO2 CEP3 STB5 CAGL0L03674g MTLalpha2 ZCF11 CAGL0M02651g CAGL0J07150g MCM1 CAGL0M11440g CAGL0M12298g CAGL0F02519g CAGL0F06259g CAGL0A00583g CAGL0E05434g CAGL0L03377g ARG81 CAGL0D02904g WAR1 CAGL0G08844g CAGL0M05907g CAGL0D02486g UPC2B
SUT1 CAGL0M03025g TOG1 CAGL0H00396g CAGL0G07249g CAGL0H01683g RGT1 MATalpha2 CAGL0K11902g CAGL0G09757g HAP1B HAL9 CAGL0L09691g UPC2A PDR1 CAGL0H01507g MTL1a CAGL0K06985g CAGL0D03850g ZCF15

Further genes annotated to more specific terms (5):
SWI6, CAGL0H03751g, CAGL0K05643g, AP1, HAP1A
